microRNA set: phosphatidylinositol 3-kinase regulatory subunit binding (GO:0036312)
Species: Mus musculus
Database: miEAA, GO Annotations indirect mature

microRNAs (25):
- mmu-miR-362-3p
- mmu-miR-150-5p
- mmu-miR-873a-5p
- mmu-miR-149-5p
- mmu-miR-466i-3p
- mmu-miR-340-5p
- mmu-miR-297a-5p
- mmu-miR-466f-3p
- mmu-miR-208a-5p
- mmu-miR-381-3p
- mmu-miR-466l-3p
- mmu-miR-216a-5p
- mmu-miR-124-3p
- mmu-miR-669f-3p
- mmu-miR-34b-5p
- mmu-miR-126a-3p
- mmu-miR-125b-1-3p
- mmu-miR-329-3p
- mmu-miR-466o-3p
- mmu-miR-539-3p
- mmu-miR-466m-3p
- mmu-miR-15a-5p
- mmu-miR-103-3p
- mmu-miR-3095-5p
- mmu-miR-425-5p
